serine-type endopeptidase inhibitor activity
Candida parapsilosis CDC317, Gene Ontology annotations

Binds to and stops, prevents or reduces the activity of a serine-type endopeptidase.

Identifier: GO:0004867
Parent terms: is a endopeptidase inhibitor activity
Aspect: molecular function
Evidence codes: IEA electronic annotation

Genes annotated directly (1):
- KEX2 (kexin): enables, IEA
